# detection of muscle stretch

Organism: Mus musculus
Source: Gene Ontology annotations
Aspect: biological process
Evidence codes: IBA biological aspect of ancestor; IEA electronic annotation; IMP mutant phenotype; ISO sequence orthology

The series of events by which a muscle stretch stimulus is received by a cell and converted into a molecular signal.

Genes annotated directly (4):
- Cav3 (caveolin 3): involved in, IMP (occurs in regular ventricular cardiac myocyte; occurs in neonate stage) PMID:25257915
- Csrp3 (cysteine and glycine-rich protein 3): involved in, IMP (occurs in fetal cardiomyocyte) PMID:12507422; IEA; ISO
- Tcap (titin-cap): involved in, IBA; IEA; ISO
- Ttn (titin): acts upstream of or within, ISO

Identifier: GO:0035995
Parent terms: is a response to muscle stretch; is a detection of mechanical stimulus
